Therapeutic Target Database, successful target

Drugs by highest clinical status
Approved: Calcitonin Human (modulator); Salmon Calcitonin (binder)
Phase 1: LY 3541105; DACRA 089
Terminated: TJN-220 (modulator)
Investigative: CSNLSTCVLGKLSQELc[DKLHK]YPRTNTGSGTP-amide (inhibitor); CGNLSTCMLGTYTQDFNKPHTFPQTAIGVGAP-amide (inhibitor); CGNLSTCMLGTYTQDFc[DKFHK]FPQTAIGVGAP-amide (inhibitor); CSNLSTCVLGKLSQELc[DKLHO]YPRTNTGSGTP-amide (inhibitor); CGNLSTCMLGTYTQDFNKFHTFPQTAIGVGAP-amide (inhibitor); CGNLSTCBLGTYTQDF[DKFHO]YPQTAIGVGAP-amide (inhibitor); CGNLSTCBLGTYTQDFNKFHZYPQTAIGVGAP-amide (inhibitor); CSNLSTCVLGKLSQELNKLHBYPRTNTGSGTP-amide (inhibitor); CGNLSTCMLGTYTQDFc[DKFHO]FPQTAIGVGAP-amide (inhibitor); CSNLSTCVLGKLSQELc[DKLQK]YPRTNTGSGTP-amide (inhibitor); CGNLSTCMLGTYTQDFNPFHTFPQTAIGVGAP-amide (inhibitor); CSNLSTCVLGKLSQELHKLQTYPRTNTGSGTP-amide (inhibitor); CGNLSTCMLGTYTQDFNPKHTFPQTAIGVGAP-amide (inhibitor)

Function: The activity of this receptor is mediated by G proteins which activate adenylyl cyclase. The calcitonin receptor is thought to couple to the heterotrimeric guanosine triphosphate-binding protein that is sensitive to cholera toxin. This is a receptor for calcitonin.
Class: GPCR secretin
Synonyms: CT-R
Gene: CALCR
Target: Calcitonin receptor (CALCR)
